GO term: potassium ion transmembrane transport
Species: Sus scrofa
Database: Gene Ontology annotations
Description: A process in which a potassium ion is transported from one side of a membrane to the other.
Identifier: GO:0071805
Synonyms: potassium ion membrane transport
Parent terms: is a potassium ion transport; is a monoatomic cation transmembrane transport
Child terms with annotated genes: potassium ion export across plasma membrane (7); mitochondrial potassium ion transmembrane transport (3); potassium ion import across plasma membrane (33)
Aspect: biological process
Evidence codes: IBA biological aspect of ancestor; IDA direct assay; IEA electronic annotation; ISS sequence or structural similarity

Genes annotated directly (3):
- ATP4A (ATPase H+/K+ transporting subunit alpha): involved in, IDA PMID:23091039; IEA
- ATP4B (ATPase H+/K+ transporting subunit beta): involved in, IDA PMID:23091039
- KCNB1 (potassium voltage-gated channel subfamily B member 1): involved in, IBA; IEA; ISS

Genes annotated directly: involved in, IEA (57):
- ABCC8 (ATP binding cassette subfamily C member 8)
- AQP1 (aquaporin 1)
- ATP12A (ATPase H+/K+ transporting non-gastric alpha2 subunit)
- ATP1A1 (ATPase Na+/K+ transporting subunit alpha 1)
- ATP1A2 (ATPase Na+/K+ transporting subunit alpha 2)
- ATP1A3 (ATPase Na+/K+ transporting subunit alpha 3)
- ATP1A4 (ATPase Na+/K+ transporting subunit alpha 4)
- CCDC51 (coiled-coil domain containing 51)
- CNGA2 (cyclic nucleotide gated channel subunit alpha 2)
- CNGA4 (cyclic nucleotide gated channel subunit alpha 4)
- FXYD4 (FXYD domain containing ion transport regulator 4)
- KCNA2 (potassium voltage-gated channel subfamily A member 2)
- KCNA5 (potassium voltage-gated channel subfamily A member 5)
- KCNAB1 (potassium voltage-gated channel subfamily A regulatory beta subunit 1)
- KCNAB2 (potassium voltage-gated channel subfamily A regulatory beta subunit 2)
- KCNAB3 (potassium voltage-gated channel subfamily A regulatory beta subunit 3)
- KCND3 (potassium voltage-gated channel subfamily D member 3)
- KCNE1 (potassium voltage-gated channel subfamily E regulatory subunit 1)
- KCNE2 (potassium voltage-gated channel subfamily E regulatory subunit 2)
- KCNE3 (potassium voltage-gated channel subfamily E regulatory subunit 3)
- KCNH2 (potassium voltage-gated channel subfamily H member 2)
- KCNH6 (potassium voltage-gated channel subfamily H member 6)
- KCNJ11 (potassium inwardly rectifying channel subfamily J member 11)
- KCNJ2 (potassium inwardly rectifying channel subfamily J member 2)
- KCNJ8 (potassium inwardly rectifying channel subfamily J member 8)
- KCNK2 (potassium two pore domain channel subfamily K member 2)
- KCNK9 (potassium two pore domain channel subfamily K member 9)
- KCNMB1 (potassium calcium-activated channel subfamily M regulatory beta subunit 1)
- KCNMB2 (potassium calcium-activated channel subfamily M regulatory beta subunit 2)
- KCNMB3 (potassium calcium-activated channel subfamily M regulatory beta subunit 3)
- KCNMB4 (potassium calcium-activated channel subfamily M regulatory beta subunit 4)
- KCNN4 (potassium calcium-activated channel subfamily N member 4)
- KCNQ2 (potassium voltage-gated channel subfamily Q member 2)
- KCNS3 (potassium voltage-gated channel modifier subfamily S member 3)
- LRRC26 (leucine rich repeat containing 26)
- LRRC3 (leucine rich repeat containing 3)
- LRRC38 (leucine rich repeat containing 38)
- LRRC3C (leucine rich repeat containing 3C)
- LRRC52 (leucine rich repeat containing 52)
- LRRC55 (leucine rich repeat containing 55)
- LRTM2 (leucine rich repeats and transmembrane domains 2)
- P2RX7 (purinergic receptor P2X 7)
- PKD2 (polycystin 2, transient receptor potential cation channel)
- SLC12A4 (solute carrier family 12 member 4)
- SLC12A6 (solute carrier family 12 member 6)
- SLC1A3 (solute carrier family 1 member 3)
- SLC24A1 (solute carrier family 24 member 1)
- SLC24A2 (solute carrier family 24 member 2)
- SLC24A3 (solute carrier family 24 member 3)
- SLC24A4 (solute carrier family 24 member 4)
- SLC24A5 (solute carrier family 24 member 5)
- SLC9D1 (solute carrier family 9 member D1)
- SNAP25 (synaptosome associated protein 25)
- TMEM175 (transmembrane protein 175)
- TMEM43 (transmembrane protein 43)
- TRPM5 (transient receptor potential cation channel subfamily M member 5)
- WNK4 (WNK lysine deficient protein kinase 4)

Genes annotated directly: involved in, IBA (40):
KCNA10, KCNA3, KCNA7, KCNB2, KCNC1, KCNC2, KCNC4, KCND1, KCNF1, KCNG1, KCNG2, KCNG3, KCNG4, KCNH3, KCNH4, KCNH5, KCNH7, KCNH8, KCNMA1, KCNN1, KCNN2, KCNQ4, KCNS1, KCNS2, KCNT2,
KCNV1, KCNV2, SLC12A1, SLC12A2, SLC12A3, SLC12A5, SLC12A8, SLC12A9, SLC9A1, SLC9A3, SLC9A4, SLC9A5, SLC9A6, SLC9A8, SLC9C1

Genes annotated directly: involved in, IEA; IBA (16):
- A0A5G2RAL2
- F1SSK0
- KCNK1 (potassium two pore domain channel subfamily K member 1)
- KCNK10 (potassium two pore domain channel subfamily K member 10)
- KCNK12 (potassium two pore domain channel subfamily K member 12)
- KCNK13 (potassium two pore domain channel subfamily K member 13)
- KCNK15 (potassium two pore domain channel subfamily K member 15)
- KCNK16 (potassium two pore domain channel subfamily K member 16)
- KCNK17 (potassium two pore domain channel subfamily K member 17)
- KCNK3 (potassium two pore domain channel subfamily K member 3)
- KCNK4 (potassium two pore domain channel subfamily K member 4)
- KCNK5 (potassium two pore domain channel subfamily K member 5)
- KCNK6 (potassium two pore domain channel subfamily K member 6)
- KCNK7 (potassium two pore domain channel subfamily K member 7)
- TMEM38A (transmembrane protein 38A)
- TMEM38B (transmembrane protein 38B)

Genes annotated directly: involved in, IBA; IEA (19):
HCN4, KCNQ3, SLC12A7, ABCC9, KCNQ1, KCNA1, HCN1, SLC9A9, KCNU1, KCNN3, HCN3, KCNQ5, KCNH1, KCND2, KCNA6, HCN2, KCNA4, KCNC3, PKD2L1

Complexes and other annotated entities (1):
- Hydrogen:potassium-exchanging ATPase complex: involved in, IDA PMID:23091039

Further genes annotated to more specific terms (20):
- A0A287AXL4
- ATP1B1 (ATPase Na+/K+ transporting subunit beta 1)
- ATP1B2 (ATPase Na+/K+ transporting subunit beta 2)
- ATP1B3 (ATPase Na+/K+ transporting subunit beta 3)
- GHITM (growth hormone inducible transmembrane protein)
- KCNE4 (potassium voltage-gated channel subfamily E regulatory subunit 4)
- KCNE5 (potassium voltage-gated channel subfamily E regulatory subunit 5)
- KCNJ1 (potassium inwardly rectifying channel subfamily J member 1)
- KCNJ10 (potassium inwardly rectifying channel subfamily J member 10)
- KCNJ12 (potassium inwardly rectifying channel subfamily J member 12)
- KCNJ13 (potassium inwardly rectifying channel subfamily J member 13)
- KCNJ14 (potassium inwardly rectifying channel subfamily J member 14)
- KCNJ15 (potassium inwardly rectifying channel subfamily J member 15)
- KCNJ16 (potassium inwardly rectifying channel subfamily J member 16)
- KCNJ3 (potassium inwardly rectifying channel subfamily J member 3)
- KCNJ4 (potassium inwardly rectifying channel subfamily J member 4)
- KCNJ5 (potassium inwardly rectifying channel subfamily J member 5)
- KCNJ6 (potassium inwardly rectifying channel subfamily J member 6)
- KCNJ9 (potassium inwardly rectifying channel subfamily J member 9)
- LETM1 (leucine zipper and EF-hand containing transmembrane protein 1)
